Kayvirus kay: curated Gene Ontology annotations
Source: UniProt-GOA
Evidence codes: IDA direct assay; IMP mutant phenotype

N-acetylmuramoyl-L-alanine amidase activity (molecular function, GO:0008745)
- ORF30/ORF32 (Endolysin LysK): enables, IDA PMID:19493008

peptidase activity (molecular function, GO:0008233)
- ORF30/ORF32: enables, IMP PMID:19493008

symbiont-mediated cytolysis of host cell (biological process, GO:0001897)
- ORF30/ORF32: involved in, IDA PMID:19493008; involved in, IDA PMID:16199588
